# spastic gait

Organism: Homo sapiens
Source: Harmonizome dataset HPO Gene-Disease Associations
Set type: phenotype
Association: gene-phenotype associations by mapping disease genes to disease phenotypes
Measurement: association by data aggregation

Genes (29):
ALS2 AP5Z1 ATL1 B4GALNT1 BSCL2 CCT5 CYP7B1 GBA2 GJC2 HSPD1 KCNA1 KIF1A KIF5A MECP2 NIPA1 NT5C2 PLP1 REEP1 REEP2 RTN2 SLC33A1 SPART SPAST SPG11 SPG7
TECPR2 WASHC5 ZFYVE26 ZFYVE27

Link: http://compbio.charite.de/hpoweb/showterm?id=HP:0002064
